# nephrotic syndrome type 21

Organism: Rattus norvegicus
Source: Rat Genome Database disease ontology annotations
Evidence codes: ISO sequence orthology

A familial nephrotic syndrome characterized by onset of rapidly, progressive kidney dysfunction in the first year of life, proteinuria, and diffuse mesangial sclerosis that has material basis in homozygous or compound heterozygous mutation in the AVIL gene on chromosome 12q14.1.

Genes annotated directly (1):
- Avil (advillin): ISO from OMIM; ISO from ClinVar PMID:25741868

Identifier: DOID:0112267
Synonyms: AVIL-RELATED CONDITION; NPHS21
Parent terms: is a autosomal recessive disease; is a familial nephrotic syndrome
